Organism: Xenopus tropicalis
Source: Gene Ontology annotations
Aspect: molecular function
Evidence codes: ISS sequence or structural similarity

Genes annotated directly (1):
- suv39h2 (suppressor of variegation 3-9 homolog 2): enables, ISS

GO term: histone H3K14ub reader activity
A histone reader that recognizes a histone H3 ubiquitinated at lysine 14.
Identifier: GO:0140258
Synonyms: H3-K14ub reader activity
Parent terms: is a histone H3 reader activity
